# Zfp280b

Organism: Mus musculus
Source: miEAA, miRTarBase mature

microRNAs (2):
mmu-let-7b-5p, mmu-miR-15a-5p
